# dopamine degradation

Organism: Homo sapiens
Source: Biocyc, Enrichment Map gene sets

Genes (5):
MAOB ALDH3A2 MAOA COMT SULT1A3

Identifier: PWY6666-2
